Relations of Homo sapiens TMPRSS5 in MSigDB transcription factor motif sets, through Pathway Commons

TMPRSS5 has its expression controlled by IRF1; IRF2; PAX2.